Gene list: HEATR2
Species: Homo sapiens
Database: Enrichr library BioPlex 2017
Set type: proteins that physically interact with the named protein or belong to its complex
Resource: http://bioplex.hms.harvard.edu/

Genes (12):
- BSG (basigin (Ok blood group))
- IL13RA2 (interleukin 13 receptor subunit alpha 2)
- B3GAT3 (beta-1,3-glucuronyltransferase 3)
- CHRM4 (cholinergic receptor muscarinic 4)
- APLNR (apelin receptor)
- NT5E (5'-nucleotidase ecto)
- NRG1 (neuregulin 1)
- OPRM1 (opioid receptor mu 1)
- SLC9D1 (solute carrier family 9 member D1)
- PTGIR (prostaglandin I2 receptor)
- SLC15A1 (solute carrier family 15 member 1)
- VIPR2 (vasoactive intestinal peptide receptor 2)
